Organism: Homo sapiens
Source: Harmonizome dataset COSMIC Cell Line Gene CNV Profiles
Set type: cell line
Association: gene-cell line associations by copy number variation of gene across cell lines
Measurement: copy number variation by microarray

Low copy number (2):
- RHD (Rh blood group D antigen)
- POU2AF1 (POU class 2 homeobox associating factor 1)

Gene set: A549
Human lung carcinoma established from an explanted lung tumor which was removed from a 58-year-old Caucasian man in 1972; cells were described to induce tumors in athymic mice and to synthesize lecithin. (BRENDA Tissue and Enzyme Source Ontology, BTO_0000018)
